Gene list: Cholangiocarcinoma
Species: Homo sapiens
Database: Harmonizome dataset CTD Gene-Disease Associations
Link: http://ctdbase.org/detail.go?type=disease&acc=MESH:D018281
Set type: disease
Association: gene-disease associations by manual literature curation
Measurement: association by literature curation

Genes (426):
IL6, EGFR, TP53, ERBB2, SMAD4, GNAS, MSLN, KRAS, PTGS2, PEG3, SLC5A5, KMT2C, NOS2, RNF43, ROBO2, TNFSF10, CYP2E1, RNASE4, YWHAZ, APEX1, KIF2C, CCND1, CXCL10, ENPP2, CYP1A2,
AKR7A3, IGF1, FMO1, IL1R1, SQLE, BMAL1, BCL2, RFC3, SLC16A2, NPAS2, ME3, SOD1, ALDH1A1, CAT, TUBB, PCP4L1, NMT2, PCNA, GCLC, DIO1, FAS, GSTA2, EPHX1, MMP9, SDS,
SCD, TSPO, PER3, GHR, CRIP2, GPX1, GSR, NOX4, IGFBP3, MED1, GSS, IL1B, GSTM2, HMOX1, PAICS, SLC3A2, TJP1, ABCC3, TMEM184C, ADH4, CCNB1, BAX, XDH, ACADL, TMSB10,
ZNF354A, ABCC2, CA3, NAP1L1, CD47, LDHA, SERPINA7, GSTM1, CUX2, CDC20, CDCA8, DUSP1, ANXA2, LIG1, IKBKG, NFE2L2, CDKN1A, CYP3A7, SCAMP5, HYAL1, SDC2, ACP2, SLC2A5, KRT8, IRF7,
MGST1, LBP, INSIG1, GNMT, ME1, GLRX, NQO1, RRM1, HDC, CLOCK, SERPINA3, CES1, FN1, ATF3, FXYD1, E2F1, TRIB3, IGFBP1, LCN2, HGF, GSTM3, HMGCS1, HSD17B2, UGDH, INTS12,
TMPO, ACOT4, UPB1, GPT, MMP2, CAV1, INHBE, SULT1C2, MAPRE1, CPEB4, ABHD5, SLFN13, CDK1, PHGDH, PSMA7, ACP3, RAB3D, TNF, ALDH2, AADAT, MBD1, PPP1R3B, FBXW9, PLA2G12A, PIM1,
PZP, DDX21, CRYL1, LEP, PKP2, CA2, HACL1, GRINA, SLC19A2, CYFIP2, GLS2, GCK, NFKB1, IGFBP2, MT2A, SCPEP1, NNMT, EHHADH, GSTA5, ALDH18A1, CYP2C8, GADD45A, ALDOA, ST3GAL1, GSTA3,
SLC10A1, MASP1, ACSM2A, IL10, MKI67, GSTP1, SLC40A1, HSD17B6, OTC, CDKN2A, A2M, CBR1, PHLDA1, KIF22, AGXT, PIK3R3, CCT3, NRP2, PTTG1, INHBA, TSC22D1, CD36, VCAM1, NRG1, NT5DC2,
MMP14, TK1, CASP9, METAP2, AMACR, PDIA3, OAT, CTSL, UGT2B7, ADH7, STAT1, PTPRD, ENTPD5, SLCO2A1, ENPP1, FOS, IRF1, AMBP, TXNL1, MX2, ADH6, ZNF800, PDGFA, SLC37A4, PRMT1,
CCL2, POLD1, HIF1A, LGALS3, DIPK1A, TBCEL, SLC25A47, NCAPH, PLK4, MDM2, COQ8A, ALB, HSPH1, PSMB3, MGAT3, SPAG5, TSPYL4, JPT2, S100A16, MRPS2, CDK4, NUF2, KYNU, STMN1, HSPB1,
APCS, NAT8, KIFC2, MET, B4GALNT1, LAPTM4B, PAK1IP1, PSMB9, KRT18, AVPR1A, TGFB1, RBBP9, FAHD1, TMEM123, DCAKD, ZMAT3, NFIX, HTRA1, IL33, SLC6A6, NFIA, CCNG1, ID4, NOL3, DDIT3,
VRK2, CCNA2, DLGAP5, FAM110C, AGT, PSMB5, ACOT2, HMGCR, SDAD1, LRRC59, BYSL, TXNRD1, PHLDA2, AFP, CYP3A5, MAT1A, CENPA, CYB5R3, SPC25, YPEL3, RPS21, NIPAL2, SUMF1, PPP1R3C, CISH,
MAPK3, BLVRB, VNN1, PDE5A, CDO1, ACAT1, ALPL, FEN1, OLFML1, NEK2, INHBC, VEGFA, SLC1A5, RGS16, NUPR1, PCK1, SLC27A2, RACGAP1, MAPK1, PRC1, ACOT1, SPINT1, SLC30A10, POLG2, DTNB,
ATP6V0E2, TFCP2L1, SLC66A3, SP1, MVD, CHEK1, MAD2L1, MGMT, ATF4, RGN, CLPX, IMPACT, CARMIL1, PRODH2, UGT1A6, C3, EPCAM, CD44, PHB2, SPA17, UBA7, UGCG, CDR2, SULT2A1, ABCC6,
TIMP2, S100A10, IPO4, CENPF, LYAR, LIMK1, RAN, SULT1E1, OPLAH, EMP1, ASPG, UHRF1, RPL12, NPDC1, CYP7A1, HSP90AA1, COL1A2, TAT, TNFRSF10B, TCEA3, CTPS2, PLEKHB1, CBS, GSTM5, CYP1A1,
CP, CASP3, MYC, GAS6, SLC17A1, BCL2L1, AP1S2, TIMM8B, DNAJC2, PHF20L1, EEPD1, ABHD1, AKR1A1, EZR, DDX39A, SLC26A1, RBBP7, RCN2, TGFBR1, TYMS, HADH, NUSAP1, MCM3, KPNA4, REEP5,
DMGDH, MYBBP1A, MAGED2, PALS2, PTPN21, PMP22, MT1A, MCM4, RAF1, SULT1C3, CX3CL1, NOTUM, GTPBP10, SH3BP5, LACTB2, DNAJB4, DPP4, ICAM1, MCM5, PUS1, KRT19, CARD10, BEX3, DEFB1, PKIB,
PAQR9
